Transcription factor: Mybl1 (Myb proto-oncogene like 1) (part 2 of 2)
Species: Mus musculus
Database: TFLink, small- and large-scale evidence

Targets, continued:
Zbtb20, Pdzrn3, Rmi2, Glt1d1, Rnf32, Prkd1, Brsk2, St13, Zbtb18, Rab12, Srgap2, Axdnd1, Mcl1, Rpia, Frat2, Pcbp4, Ndufs1, Cabin1, Btbd2, Nrg4, Rab35, Eif1b, Drd3, Fam135a, Slc25a2,
Akip1, Nf1, Slc35c1, Ankrd28, Gm20715, Ext2, Arrb1, Cers4, Rbm11, Dennd10, Ntpcr, Phf13, Rbfox3, Polr2m, Rpl7l1, Zbtb10, Slc5a6, Zfp956, Bax, Srebf1, Katnb1, Thsd4, Lss, Hcn4, Cdc25a,
Lrrc24, Tnk2, Zbtb2, Dapk3, Kdm2b, Myef2, Phf1, Ift38, Rfesd, Fzd8, Oma1, Aste1, Gm27029, Rela, Ddx4, Magea9, Gm5447, Zfp94, Yipf3, Pramex1, Mettl15, Atg4c, Aff1, Napepld, Cox5a,
Mrc2, Csmd3, Dhrs4, Mia2, Dmrtc2, Flnc, Atg7, Fpgs, Dhx38, Cep135, Tlk1, Olfm1, Mapre1, Srd5a1, Capza2, Man2b1, Ldha, Dagla, Tex47, Kat14, Pold1, Slc7a1, Chn1, Pde7a, Lce1c,
Snrnp35, Mplkip, Myo5a, Lrrc58, Csl, Tsc1, Zfand3, Csnk1d, Ece2, Eif4b, Thrap3, Pnpt1, Pigv, Gli3, Usp26, Rassf1, Chchd1, Srp14, Rb1cc1, Nkx1-1, Pdap1, Gm20662, Eid1, Iars1, Grid2,
Stk11, Dglucy, Kif20b, Cfap100, Cox7c, Speer2, Nmt1, Mapk1ip1l, Scarb1, Ndufs3, Pias4, Clp1, Mroh1, Ndrg3, Efcab10, Chid1, Eif4a3, Kcnb2, Efcab7, Igf2bp2, Zfp236, Bpnt2, Ank3, Kcnj2, Zfp536,
Cnih4, Hltf, Kmt5a, D7Ertd443e, Lrrfip2, Rad21, Cdk1, Rasl2-9, Gabrb2, Shld1, Smim12, Zbtb25, Birc6, Tor1aip2, Zbtb41, Mars2, Mns1, Ptdss2, Celf6, Mllt10, Pradc1, Sp9, Heg1, Clcnka, Uchl4,
Pemt, 2310057M21Rik, Rhbdd3, Tbc1d25, Snx1, Ptms, Sack1d, Pla2g2c, Chmp1b2, Lrrc9, Bmp2k, Nkx3-2, Idh1, B3galnt1, Zfp395, Stimate, Ptprg, Ranbp3, Cptp, Sgms1, Srrt, G3bp2, Naga, Ap2b1, Gtf2a1,
Klf13, Prmt3, Tomm20l, Suclg1, Sphk2, Zfp438, St3gal5, Tmem68, H2ac7, Ttyh3, Micu2, Kcnb1, Atf7ip2, Tpi1, Rrp15, Pard3, Rhobtb1, Mapkap1, Dnah7c, Atp6v0e2, Gne, Czib, Rbm6, Tubgcp4, Mboat7,
Lypd10, Ubl4a, Ptpn1, Rbpms, Preb, Zfp414, Bcat2, Vps50, Alyref2, Strap, Hnrnpab, Fam169a, Ncaph, Epo, Slc25a27, Fam186a, Ddt, Wapl, Chtf18, Nat10, Bet1, Tdrd7, Adcy2, Podxl2, Usp46,
Agbl3, Atrnl1, Trim52, Uqcrq, Art5, Stk16, Henmt1, Snrpd1, Ski, Bub1b, Zfpl1, Fam110b, Yju2b, Wdr86, Mageb3, Map6, Dnaja2, Prtn3, Cep95, Prc1, Gpatch3, Tanc2, Cdca7l, Nub1, Ppa2,
Prpf40a, Nkrf, Tox3, Pld6, Elp4, Adh5, Brms1, Mreg, Ppp2r2d, Ggnbp1, Ddx46, Rex1bd, Nme7, Trim37, Cenpl, Slc26a3, Ipp, Cse1l, Kctd13, Rbm14, Clptm1l, Phb1, Ctbp2, Zfp90, Nufip2,
Mtpn, Enpp4, Katnal2, Gm43720, Map4k2, Swi5, Riok2, Ncor2, Spmap2, Zc3h11d, Izumo4, Snx3, Ccdc124, Usf3, Ndufaf4, Lekr1, Phactr2, Klhl7, Zfp263, Aurkb, Zdhhc5, Exoc5, Ufsp2, Eps8, Ccdc85b,
Nsg1, Dlgap3, Ss18, Atp5pf, Wipf2, Ube2i, Tmed10, Slc19a2, Setx, 4930503L19Rik, Gprasp1, Gle1, Ankhd1, Pkn1, Cox15, Terf1, Nsmaf, Oxr1, Kif23, Bysl, Ywhaz, Fzd9, Agbl2, Zmat3, Prpf38b,
Socs7, Rccd1, Ppfibp2, Rnpepl1, Kcnk9, Slc12a6, Map3k7, Rap1gap2, Erich2, Eif4g1, Rev3l, Pink1, Med14, Atad2, Klf9, Gas2, Zbtb5, Supt16, Septin11, Dnaja4, Kif2a, Fam149b, Mrpl45, Haus1, Zfp1,
Rcor1, Stk40, Or5ak20, Dnajb2, Cox4i1, Gnpnat1, Otud6a, Alpk1, Fbxo43, Pkp4, Cfap210, Dnaaf2, Ubap2, 9130213A22Rik, Syt1, Bend6, Cox17, Dst, Pim2, Tex9, Pif1, Adora3, Tmem263, Rtkn2, Sbf1,
Cfap221, Cenpw, Morc2b, Gpatch8, Rac3, Nek11, Las1l, Nscme3l, Klk7, Osbpl1a, Tle1, Smarcc2, Ccar2, Scmh1, Catsperd, Ptprn2, Pds5a, Kif18a, Kctd9, Ezh1, Gtf3c1, Anp32e, Clock, Cd2ap, Rnf182,
Tmem259, Cul4a, Eloc, Catsperz, Pabir1, Ighv1-47, Auh, Bub3, Heatr9, Pdcd7, Macroh2a1, Msx3, A930002H24Rik, Fnbp4, Stk38, Enox1, Ftmt, Coq6, Prr14, Qtrt2, Zfp110, Clec2e, Sptbn4, 1700128F08Rik, Arhgef4,
Pcsk6, Pnma1, Hmgn2, Sir2l1, Ap1s2, Ccr9, Zwilch, Stk39, Snx12, Cdkn2b, Arhgef7, Dusp7, Blm, Slc16a1, Ralgds, Dipk2a, Zmynd10, Cdc25c, Hnrnpa2b1, Lmx1a, Cyth2, Phf6, Ppp1r35, Igf2bp3, Erp44,
Drc5, Pagr1a, Adcy9, Srsf10, Fam78b, Eaf1, Zfp319, Mcrip1, Atxn7l3b, Rbsn, Tmsb10, 5730507C01Rik, Lrrc40, Zbtb48, Cenpm, Fam178b, Zbtb40, Supt5, Cflar, Sae1, Gm10190, AW554918, Glt8d1, Btg3, Samd15,
Etfdh, Utp14b, Mgat4c, Mtif2, Psenen, Guf1, Dennd4b, Klhl24, Map4, Cdkn2aip, Fam161a, Klc3, Desi1, Arfgap3, Map3k2, Adhfe1, Lrrc8a, Rimklb, Traf2, Uqcc2, Lyrm1, Ak6, Tmbim1, Ccdc154, Eif4g2,
Hormad2, Cep164, Ssr4, Tmem186, Chka, Mttp, Chchd7, Ncs1, Prdm4, Selenow, Ctps1, Dtna, Slco6d1, Sun1, Setd3, Tent4a, Neu4, Wrnip1, Xpo5, Fez1, Hikeshi, Bcs1l, Smcr8, Zbed4, Srsf2,
Setd6, Ino80c, Nt5e, Ap3b1, Kif18b, Ift70a2, Ppp1cc, Gadd45a, Lsm6, Sipa1l3, Spring1, Ppp1r12c, Kat6a, Tmco5a, Timm21, Zfp628, Reln, Mettl6, Phf12, Atf5, Ubr7, Rnf144a, Gtf2ird1, Lrmda, Naxe,
Sirt1, Zfp867, Drosha, Stk33, Nrf1, Rfxap, Pars2, Cdc23, Taf7l2, Cep70, Irf9, Wdr37, Tedc1, Ficd, Cpsf4, Baz1a, Magi2, Sycp3, Zcchc14, Immp2l, Cdk16, Lig3, Gapdh, Calr, Cep97,
Kcnu1, Adam1b, Sprr1b, Zfp318, Polr1has, Unc5d, Eef2, Hnrnpll, Taf5l, Ints12, Rps19, H2ac4, Zhx3, Gml2, Tub, Utp15, Lcorl, Negr1, Lamp1, Iglon5, Hoxb5, Ndfip1, Wdsub1, Morf4l2, Hemk2,
Slc24a4, Jazf1, Cnep1r1, Izumo1, Actr1b, Csf3, Ube2e1, Vcpip1, Ercc5, Reep6, Nuak2, Nrbp1, A930003A15Rik, Lrp12, Pebp1, Mfsd1, Gna11, Pak3, Rsrp1, Tm9sf3, Ergic3, Alg11, Cox6b2, Abcf1, Ric8b,
Rasgrp1, Micu1, Kirrel1, Gm21738, Cul1, Fsd1l, Ndc80, Ppib, H2ac13, Lysmd3, Gin1, Arf4, Klf11, Atg12, Kctd15, Per1, Dstyk, Klc4, Noa1, Hnrnpu, Spdya, Ngef, Wdr82, Wnt7b, Mbtps2,
Lrba, Tcaim, Polg, Npr1, Bmi1, H2bc22, Spin2e, R3hdm2, Pde8b, Stxbp6, Esx1, Eif3b, Kbtbd2, Mex3b, Fkbp6, Gnaz, Rfx3, Cfap126, Igf2bp1, Dynlrb2, Tmem143, Atp7b, Iftap, Pmf1, Ubr3,
Loxl1, Atxn7l1, Ifi44, Trim14, Znrf3, Thnsl1, Ogg1, Pom121l2, Slc5a3, Haus6, L3mbtl2, Atf6, Gmfb, Iqcm, Gigyf2, Dync2h1, Efhc2, Fam228b, Ppt1, Cdkn1c, Prr19, Fkbp1a, Slc30a7, Tmem229b, 4930524J08Rik,
Ppih, Ankle2, Meig1, Ankzf1, Actr5, Rusc2, Mapk11, Rpl38, Tbc1d15, Tnfaip2, Exosc5, Tcf12, Ube2q1, Ddx41, Capza1, Asns, Raph1, Cpap, Rbm15, Atg9a, Picalm, Ino80e, Tent5a, Fancc, Lrrc45,
Elf1, Smad4, Gm26920, Hspa8, Fbxw5, Cnnm3, Coxfa4l3, Lrrcc1, Zfp212, Hectd2, Trbj2-7, Tigd2, Ndufs2, Pdp1, Limd2, Lsm1, Fbxo38, Them4, 4933424G06Rik, Aspscr1, Zgrf1, Ptpn2, Slc30a5, Nr1h3, Hace1,
Rnf4, Icmt, Khdrbs3, Cln3, Thbs3, Tef, Hdgfl1, Cetn1, Luc7l3, Tjp1, Stat5b, Btrc, Jkampl, Cabyr, Slc39a9, Dok2, Vmac, Cdca3, Slco6c1, Meioc, Esrrb, Akr1b1, Ccnb3, Vegfa, Snx27,
Orai3, Stxbp5, Stard7, Ttll9, Sdf4, Abcd1, Ccnb1, Skor1, Cacna1d, Xrn2, Thoc7, Tpp2, Mesd, Gpkow, Vti1a, Slc12a5, Dock3, Il3ra, Sec14l1, Kdm3a, Zbed3, Faah, Smim10l1, E2f8, Adam30,
Sac3d1, Adgrb1, Dlec1, Pcyt2, Ca5a, Pabpc6, Nmd3, Top3a, Mfap1b, Paip2, Prdm11, Txndc12, Spdye4c, Cep120, Nek4, Msmo1, Aph1c, Zcchc8, Wdr18, Ccdc60, Acox2, Gm10306, Faim, Tm9sf2, Mtmr2,
Hoxa2, Cit, Coa5, Bod1, Rsph6a, Acte1, AK157302, Rps9, Gm9, Wdr53, Hat1, Bcas1, Dcaf7, Hs6st1, Tspan9, Nsmce3, Ptpdc1, Hps4, Tia1, Inhca, Cisd1, Klf4, Dnajb9, Rpusd1, Ythdf2,
Lrrc1, Arid2, Ptbp3, Tra2b, N4bp2l2, Creb3l4, Ppp1cb, Cntrob, Tcta, Hoxc8, Lipe, Dpysl2, Mkrn1, Pan3, Trim69, Pip4k2a, Gm9776, Cluh, Saysd1, Vta1, Dbr1, 4930404H24Rik, Gas2l1, Fmr1, Fmnl1,
Pmepa1, Gulp1, Tra2a, Sgsm3, Hsd17b12, Agbl5, Zfp473, Abi2, 4921524L21Rik, Usp30, Slc25a39, Cad, Rsph3b, Poc5, Rbm44, Mbd3, Skp1, Pik3r1, Fgf9, Rbpms2, Bsg, Tcam1, C730034F03Rik, Tlk2, Tprn,
Erh, Fbxo30, Creld2, H2az2, Vps33a, Elk4, Cycs, Zc3h13, Ssbp3, Top2a, Robo3, Shb, Epsti1, Cenpi, Dnajc24, Rp9, Slc9a7, Fam107b, Dcun1d3, Arid3b, Stkld1, Spats2, Afg3l2, Fnip2, Ric1,
Zfp787, Arl16, Zfp143, Taf4, Cep57l1, Nr1d1, Nktr, Arhgap22, Elapor2, Pknox1, Mpp2, Nsdhl, Pitpnm2, Cox8a, U2surp, Mxd4, Grsf1, Zmynd8, Tgif1, Sdad1, Ldb1, Airim, Aqp11, Hsp90b1, She,
Ctnna2, Zmiz1, Zfp451, Rgs12, Srp72, Wdr74, Zfyve28, Tbc1d31, Tollip, Tmem209, Safb2, Rasa3, Tiparp, Pkmyt1, Spata17, Tmem60, Pals1, Slc6a16, Zfp566, Enkd1, Depdc1a, Crem, Eif3k, Abca16, Nup188,
Gmds, Pik3ca, Eef2kmt, Syce1, Cdk19, Cbll1, Prss41, Tasor, Lig4, Pclaf, Cyct, Aldh1a2, Ubr4, Sec23ip, Hyls1, Egln1, Ankrd9, Tmpo, Canx, Atxn7l3, Eva1c, Cox7b2, Ccdc180, Cdc123, Ccdc13,
Gsto1, Nxpe3, Atp6v1g1, Gas7, B4galt2, Shisa7, Crebrf, Myo9a, Vps4b, Tmem204, Gatad1, Gon7, Trim24, Pkdrej, Cramp1, Gatc, Tusc1, Scaf11, Mpdz, Shprh, Rapgef1, Tdrd12, Elovl2, Mex3c, Sugt1,
Ndufa10, Srpk1, Ptprm, Septin7, Hoatz, Hmmr, Fancf, Ppp2cb, H2ac22, Tomm22, Spmip11, Bcap29, Srsf19, Pate2, Rapgef4, Loxl4, Ints11, Ssx2ip, Topors, Pgf, Dennd5b, Htr7, Ddit3, Msto1, Ccar1,
Rara, Gramd1c, Depdc5, Ccdc178, Piwil1, Cyp39a1, Paqr4, Srsf9, Dcaf15, Lztr1, D930048N14Rik, Ccdc92, Pogz, Ksr1, Tti2, Shmt2, Flacc1, Slc6a21, Rhbdd2, Gm10644, Secisbp2, Mff, Pgp, Ccdc77, Tbc1d20,
Ccnk, Wdr13, Ciart, Marchf10, Epg5, Wdr11, Llgl1, Mark4, Chchd4, Abhd14b, Gfpt1, S100pbp, Or2t49, Slamf7, Shoc2, Arl6ip1, Ptbp1, Ezh2, Asxl2, Rps6, Acat1, Morn4, Usp6nl, Epn2, Arglu1,
Phyhipl, Ecd, Ccdc47, Gm49948, Kcnt1, Septin5, Rad50, H2az1, Spmip2, Ipmk, Plekhm2, Trappc1, Zfp617, Pnrc1, Hist1h2ap, Tpgs1, Prdx6b, Foxn3, Ccdc59, Sprtn, Rnf103, Hmg20a, Nexmif, Irf2bp2, Plch2,
Vgf, Arpc5l, Stmn1, Fem1b, Zfp24, Gpr137c, Ctdnep1, Parp11, B3galt1, Yeats2, Chst9, Oxa1l, Lsm12, Paics, Ppef2, Smg7, Gm10715, Sde2, Arid4a, Rnf166, Gtf3c2, Ica1l, Srsf1, Gmcl1, Lca5,
Bora, Spcs3, Fam162a, Mlec, Purb, Adad1, Cmtm2b, Lcp1, Eif4e, Elp1, Brpf1, Mrpl2, Zc2hc1c, Zscan29, Vstm2a, Anapc1, Vmp1, Mta2, H2aj, Rexo2, Arl4a, Armc3, Nkx6-1, Wdr19, Gm2237,
Abl1, Or13c25, Tmem258, Fubp1, Snw1, Ccdc63, Lmo4, Tmem223, Spin2g, Iqcb1, Nop9, Ndc1, Sfpq, Stpg2, H2ac6, Cab39, Ssmem1, Hccs, Btf3, Usf2, Tp63, Wbp4, Exo5, Mapk1ip1, Cacna2d2,
Lpcat4, Xrcc6, Serinc5, Carm1, U2af1l4, Atl1, Smad2, Ccdc83, Adar, Ndufs5, Pmis2, Cetn2, Cabp1, Csnk2b, Meis1, Rasal3, Ecpas, Rnase10, Zfp646, Slc25a46, Vwce, Actl7b, Dolpp1, Edem1, Mphosph9,
Rbm5, Lsm14b, Usp34, Prdx1, Lin7a, Foxo1, Grk3, Jmy, Dvl1, Map1lc3a, Prr7, Nrdc, Crtac1, Ydjc, Tmem267, Cped1, Fkbp3, Txlna, Nasp, Zfp768, Impa1, Hibch, 1700010B08Rik, Mtrr, Rbm3,
Zfp689, Atg2b, Idi1, Pa2g4, Ndufa13, Tmprss12, Kctd7, Hectd4, Armcx5, Senp1, Retreg2, Snap91, Ncbp1, Parp12, 2610318N02Rik, Uqcr10, Cabcoco1, Dym, Insig1, Mindy1, Poc1a, Cep72, Katnal1, Oxsr1, Mgat4f,
Sesn3, Timp3, Eeig1, Gnl3, Tbcd, Apc, Prelid3a, Ndufb5, Josd1, Meiosin, Ddx47, Prdm15, Ppp1r26, Pag1, Naa60, Zswim3, Cdk2ap1, Cep44, Ovol2, Znrf1, Ube2e2, Dbp, Ddx19b, Wdr73, Rbbp6,
Crlf3, Fgf15, Mogs, Nup214, Rbm4b, Srpra, Neurl1a, Kcnmb4, Ilf3, Mpzl1, Scg5, Fbxo7, Gdpgp1, Cggbp1, Sumo2, Cbl, Cox11, Wnt11, Ap2a1, Grip1, Commd2, Coro7, Suz12, Dnmt1, Nup155,
Ppp2r3c, Rnf113a1, Scamp2, Elmod2, Slc17a6, Upk3bl, Evl, Zmiz2, Pdcl2, Akap10, Spp1, Capzb, Pla2g15, Cep192, Atp6v1a, Trim27, Ggnbp2, Cdk14, Ankrd24, Zfp748, Rbm12b2, Zfp41, Fntb, Luc7l2, Cd83,
Atp5mc3, Ribc2, Nck2, Sbf2, Setdb2, Eif2ak2, Rps27, Egflam, Fbp1, Golga7, Cdc50c, Ifnar1, Gm5464, Ubac2, Ttc39b, Ddhd1, Boll, Gcn1, Pik3r3, 4921504E06Rik, H3-3a, Dkkl1, Afg1l, Gm28051, Mtnap1,
Inpp5e, Utp3, Cntd1, Gml, Tmem185a, Exosc4, Dyrk3, Fgfr2, Ap5m1, Cdc42bpb, Rnf19a, Rcc1l, Ppp2r5a, Kif3a, Dhx37, Siral2, Ppp1r13l, Pomgnt1, Arhgap23, Ncoa5, Mms22l, Mblac1, Gm13274, Cdh10, CK137956,
Ubc, Gpc2, Ing2, Papolg, Hormad1, Dpep3, Tmem163, Unc50, Mrpl48, Slc2a3, Npm3, Ms4a19, Jhy, Hk1, Rad51ap2, Ctbp1, Mn1, Bicc1, Tfip11, Tspan5, Gm10717, Camkv, Ubxn4, Suv39h2, Jpt1,
Cbfb, Tram1, Hyal6, Parp8, Gfm2, Strn4, Zfp385b, Cltc, Gpbp1l1, Fank1, Isoc2a, Kcnq3, Atp1b3, Msantd2, Tbx6, Ier5l, Spg7, Gkap1, Ptpn20, Tzmp1, Tmem43, Cryzl1, Gypc, Ppm1g, Rnf10,
Catspere2, Sema6d, Slc29a1, Prss42, Armc6, Atoh1, Cct6b, Glcci1, Tapt1, Chordc1, Nap1l4, Pfkp, Cdk4, Mrpl51, Ybx3, Foxk1, Mrpl20, Uxt, Phlpp1, Foxred1, Xk, Spag5, Anln, Jkamp, Spaca1,
Sms, Mroh4, Pkn2, Naa30, Cdyl, Cfap36, Hrh3, Mgat4d, Sdhd, Stat6, Ubb, Zc3hav1l, Itgb3bp, Naa15, Fam227b, Tmf1, Ift70b, Nol4l, Trp53inp2, Actb, Uspl1, Gps1, Wnk1, Mmab, H2ac1,
Ttll1, Map4k4, Cep152, Wbp2, Hs6st2, Prkar2a, Csnk1g3, Lzts1, Fam76a, Dnajc13, Klhdc2, Inip, Tut7, Nectin3, Igsf9b, Cnnm4, Ebna1bp2, Trub2, Mtch2, Arrdc3, Pogk, Tomm40, Samd8, Yes1, Ube2n,
Mbtps1, Mif4gd, Zc3h7a, Asxl1, Zfp963, Itga6, Cib1, Syt14, Dhrs13, Ccnb1ip1, Alms1, Cyp2d26, Poglut1, Fscn3, Derl1, Mtor, Prss21, Pcgf5, Bcl2l1, Cacna2d4, Derpc, Fbxl12, Lrch4, Zfp276, Cdc37l1,
Hirip3, Rpf1, Catsper2, Ak9, Bptf, Zdhhc14, Rpl39l, Pgs1, Tsen2, B3galnt2, Otud1, L3mbtl1, Pebp4, Atp8b3, Srsf6, Acr, Pcyox1l, Golga4, Bltp1, Ddx50, Mindy2, Slc17a9, Cars1, Tigd3, Zfp61,
Cfap206, Slc4a7, Kin, Rsph1, Arf2, Syngap1, Gk5, Mxi1, Ift80, Psmc2, Map3k10, Ptprr, Snrnp25, Chic2, Mrtfa, Pmvk, Acyp1, Prps1l1, Fam216a, Deptor, Mitd1, Tmem127, Cby1, Plk1, Gucy1b1,
Cdc42ep4, Oaz1, Sgip1, Poldip3, Chtf8, Entpd5, Prrg2, Hjurp, Rnf169, Cenpu, Paip1, Alyreffm1, Pinx1, Fdx1, Siva1, Git2, St3gal4, Nup210, Txnrd3, Tex10, Sun2, Ndrg1, Adam2, Rnf227, Plcl2,
Tsc22d1, Ccnj, Pabpc1l, Kif2c, Slc25a42, Rprd2, Gnl2, Vdac3, Ctu2, Gm10797, Rcbtb2, Siah2, Stag2, Fdft1, Gpam, Cbx5, Btf3l4, Ccnb2, Rprml, Egr1, Pstk, Zbtb46, U2af2, Nudcd2, Pde10a,
Oip5, Dact2, Ap4m1, Hmgb1, 2310022A10Rik, Sema5b, Mkks, Il7, Slmap, Nkd2, Clptm1, Aars2, Atmin, Tbc1d12, Alas1, Tfcp2l1, Zfp472, Ier5, Tekt3, Pou3f1, Pgrmc1, Gen1, Ttk, Dusp14, Nono,
Otud6b, Polr3g, Mfn2, Prkcz, Lifr, Pip4p1, Cfap184, Skp2, Mvb12a, Hspb6, Dap3, Mcmdc2, Yjefn3, Tmem120b, Gdi2, Usp2, Smc4, Eef1akmt4, Mutyh, Snrpd3, Mrpl52, Csf1r, Tmem120a, Zbtb7b, Cdhr4,
Glb1l, Bbof1, Nedd9, Arsg, Ptpn3, Tcirg1, Fundc2, Celf2, Drc3, Inpp5a, Cacnb1, Ube2e3, Atp11c, Lypd6, Rnf38, Stk38l, Gsc, Zfp746, Slc52a2, Ston2, Wdr44, Sertad2, Ncoa7, Med20, Cacng4,
Mccc2, Lztfl1, Abhd8, Bnc1, Ptcd3, Rtf1, Cbx4, Smpd3, Cyc1, Jun, Rfx4, Calm2, Elp5, Gosr1, Ube2k, Pla2g6, Triobp, Emc1, Fam50b, Zbtb7a, Slc43a2, Morc3, Gm5617, Prkrip1, Zfp54,
Adgrg6, Pole, Atp8b5, Uck2, Mtus2, Dennd6a, Hrh2, Bola1, Atxn2l, Rtn3, Tsc22d2, Pals2, Ccdc150, Tbl3, Atp5pb, Gapdhs, Adamts8, Majin, Tada1, Mtss1, Igf1r, Mbtd1, Dnajc16, Ccnd3, Hs2st1,
Ssna1, Cnpy3, Slc7a2, Zmym6, Marchf3, Lrp6, Spef1, Clec16a, Mecp2, Kdm5c, Hmgxb3, Bud31, Yeats4, Trim66, Sh3rf3, Nelfa, Edc4, Pspc1, Stil, Cdca5, Fhl1, Slc30a4, Rtl6, Pcnx2, Eif1ad,
Shisal2a, Unk, Erfe, Usp5, Dnajc27, Kctd19, Catsperb, Tmem67, Zfp142, Uchl3, Tanc1, Syngr4, Ogfod1, Dhx32, Ppfia1, Immp1l, Tmem106c, Eif1a, Asxl3, Lnpk, Wdr36, Nploc4, Bnip3, Rac1, Pih1d1,
Cd55b, Skic3, Stradb, Trib1, Kctd20, Chfr, Nr2c2, Mterf3, Gtf2b, Rbpj, Rapgef6, Zbtb8os, Tex101, Slc10a4, Pgap2, Bend7, Slco3a1, Trmu, Ptov1, Bola3, Hcfc2, Alkbh4, Spcs1, Faf2, Pnpla2,
Nubp2, Specc1, Clcn7, Gatad2b, Senp2, Zfp688, Pih1d2, Rubcn, Gsg1l, Bhlhe41, Tacc1, Hs3st6, Luc7l, Celsr2, Lce1d, Rer1, Stard9, Fis1, Usb1, Ccdc112, Cebpzos, Papola, Trmo, Agtrap, Oxnad1,
Ehd1, Psma8, Usp16, Rnf11, Tbl1xr1, Ctdspl2, Abca14, Slc9b1, 9530068E07Rik, Nxt1, Cntn5, Fam124a, Hnrnpm, Ptprk, Mapk8, Piga, Psmc3, Spast, Bahcc1, Sema3f, Fam167a, Palm, Gnas, Abca15, Fhip2b,
Nxf2, Rnf139, Golga2, Timm10, Vav1, Zfp106, Cul9, Calm1, Nab1, Lgals8, Vma12, Mapkbp1, Ddx18, Nutm2, Serf2, Eif2b2, Rab37, Rap2c, Mcm7, Abhd11, Clic4, Cfap57, Tmie, Rnase1, Ap1ar,
Dtwd1, Ccnl2, Klrg1, Dpy19l2, Dnah7a, Donson, Shmt1, Zc3h4, Mapk8ip2, Knop1, Angptl3, Hmgb2, Golga7b, Ptgfr, Rnf168, Hnrnph1, Npas2, Cpeb2, Fam161b, Ndufv2, Pomt1, Slc30a1, Dmbx1, Crtc2, Lmtk3,
Smim17, Caml, Piwil2, Zfp850, Fam186b, Zfp382, Fv1, Crtc1, Mvb12b, Snrnp70, Spc25, Ift140, Pip4k2c, Pdpk1, Zfp46, Med12l, Vldlr, Ublcp1, Mycbp, Gm10722, Cspg5, Aqp5, Trim36, 5730522E02Rik, Atp5mc2,
Arhgap11a, Lrcol1, Rmnd5b, Sec24a, Kyat3, Tex2, Gmeb2, H3c2, Ttc6, Tuba4a, Slc6a4, Lcmt2, Atad5, Kdm1a, Ssbp4, E2f1, Mapk6, Dpp8, Nkapl, Cep83, Tekt2, Nudt4, Coq4, Zswim7, Slc37a3,
Thap4, 1810010H24Rik, Tdrkh, Chchd3, Ms4a13, Rnf8, Poc1b, Golga3, Kctd6, Yipf1, Pfas, Sec63, Pou5f2, A530084C06Rik, Kdm5b, Septin9, H2ac23, Tacc3, Rsad1, Ubr5, Ap5b1, Riok1, Dcun1d4, Nrip2, Gys1,
Med8, Erg28, Tex11, Bbs7, Dgat1, Mxra8, Aasdh, Otub1, Tmem170, Mtfp1, Ptpn4, Rpusd4, Acbd4, Sertad1, Svbp, Tab3, Paf1, Mmachc, Fzd6, Gm10719, Aurka, Eif5a2, Mpdu1, Ldhc, Tpst1,
Upf1, Zfp367, Dnah12, Mfap1a, Cox6c, Senp7, Nt5c2, Garin5b, Pds5b, Angel1, Ndufaf1, Slc71a2, Trim13, 4930544G11Rik, Rnft2, Wif1, Camkk2, Lynx1, Golga1, Sephs2, Zfp668, Zscan2, Ube2t, Elof1, Sgpp1,
Spata16, Cdc5l, Tube1, Ubn1, Magea14, Rlf, AI987944, 4933428G20Rik, Cpz, Gzf1, Zcchc17, Nexn, Usp53, Gnai3, Psmb5, Drg1, Pygo1, Nacc2, Nicn1, Pdzd11, Mea1, Cdc27, Rpp14, Irgc, Syne2,
Cyren, Psmc1, Txnl4b, Idh3g, Toporsl, Zmynd19, Tmem39b, Mphosph8, Bcap31, Fam81a, Ndufb11b, Whrn, Egln2, Armcx1, Zdhhc2, Tmem179b, Grb7, Dcph1, Prss40, Vdac2, Cfap298, Pcbp2, Med6, Bbs9, Wwox,
Zfp933, Ttc4, Rmnd1, Mtx1, Pabpc2, Prkce, Hexim1, Txnl4a, Golga5, Zbtb42, Slf1, Metap1d, Szt2, Tpst2, Gfra4, Pcf11, Abcd3, Psma3, Dmrtb1, Fastkd3, Cotl1, Mettl4, Smpd5, Psd3, Tial1,
Taok2, 4930519G04Rik, Vezt, Elp2, Ppp1r3f, Fchsd2, Tcp1, Epc1, Gm527, 1700006A11Rik, Pcm1, Sc5d, Aloxe3, Rrm2b, Eml1, Zfr, Sccpdh, Mfsd12, Gm10762, Tent5d, Hnrnpa3, Sall3, Mtfmt, Taf1a, Taf7l,
Man2a2, Ube2z, Tdrd9, 1700064H15Rik, Eif3e, Vps9d1, Supv3l1, Pcif1, Sycp1, Ranbp9, Ccdc9, Fancl, Tcf7, Poldip2, Baz2a, Lpin2, Vpreb3, Rps6ka4, Tspan3, Cds1, Mlh3, Wasl, Pacrg, Timm50, Arap1,
Zdhhc6, Crebzf, Tmem202, Ttll13, Ndufaf3, Ak1, Map4k1, Gm20517, Fam168b, 1700010I14Rik, Taldo1, Ankrd69, Gtf2a1l, Rims4, Mtmr10, Kif19a, Adam3, Diablo, Akt1, Ak4, Ccnd1, Dbf4, Rhno1, Adamts4, Ube2d3,
Acsl6, Aftph, 4933427D14Rik, Fam98a, Fam72a, Fktn, Dennd6b, Lonp1, Slc35b4, Zfp281, Celsr1, Srsf4, Rasef, Chp2, Ctnna3, Npc1, Man2a1, Rhog, Ptpn5, Hyou1, Kmt2d, Lpcat3, Rgs22, Ppox, Septin2,
Polr2c, Tdrd5, Hsbp1, Trf, Aifm3, Ptprf, Lypd6b, Cebpz, Pet117, Anapc10, L3mbtl3, Lgalsl, Shisal1, Ccdc12, Mki67, Tmed5, B4gat1, Cdc42se1, Wdr6, Atp13a2, Oard1, Foxp2, Opa3, Cfap97, Stk17b,
Fam110a, Rrm2, Cmss1, Tmem135, Hsp90aa1, Jarid2, Anapc13, Aqp9, Akt3, Shcbp1l, Ttc9c, Ep400, Dip2c, Kcnip4, Otub2, Pde4b, Reep4, Mpi, Sry, Atosa, Nudc, Lims1, Slc25a38, Rnps1, Tmem126a,
Dstn, Tbc1d1, Pola2, Ttc34, Hnrnpk, Ap1g2, Rpl18, Rida, Spag17, Als2, Smyd5, Brd10, Stt3a, Prpsap1, Mat2b, Zfp953, Gorasp2, Mrpl1, Heatr1, Gm8113, Atf1, Zfp598, Leng8, Adamtsl4, Mbd2,
Jak2, Supt20, Fam229b, Pik3ap1, Calcoco1, Miip, Lpar1, Bclaf1, Ptbp2, Nabp1, Gphn, Atox1, Kdm7a, Ctdspl, Adamts2, Lrp11, Ppp1r37, Rnf44, Cdc20, Lmna, Pdcl3, Pde3b, Coa4, Eef1a1, Ctcf,
Cers5, Prss44, Zfp326, Snrpe, Ube2r2, Atpaf1, Uaca, Arhgap17, Chdh, Chrnb2, Tmem41b, Tdrd3, Yipf6, Aldh3a2, Ascc3, Usp1, Vcam1, Atpaf2, Fastkd5, Sh3pxd2b, Toe1, Phrf1, Mroh2a, Arhgef37, Tnfaip8,
Nsd2, Ciao2a, Taf9, Sap30, Ei24, 1700028J19Rik, Nop14, Radil, Slc31a2, Zfp346, Spcs2, Mycbp2, Msl3, Trap1, Spats1, Cyld, Arl2bp, Hdhd2, Ccnyl1, Pan2, Rybp, Tmem165, Adss2, Tom1, Septin12,
Pxdc1, Hydin, Rev1, Gm57858, Gfus, Usp13, Sart1, Dedd, Pex1, Sh3gl3, Ece1, Chd1, Zfp35, Dot1l, Racgap1, Cep85, Gja1, Trps1
